hsa-let-7d-3p
Homo sapiens, DIANA-TarBase v9

Targets supported by HITS-CLIP (114):
ABCD2, ACVR2B, ADAM23, ADAR, AGBL5, APBB2, ARNT2, ASAP1, ASXL2, ATP5F1A, BICRAL, C11orf65, CCAR1, CCNY, CD47, CHL1, CLOCK, CNTN1, CPT1A, CTR9, DCXR, DUS4L, ENSG00000258674, ENSG00000274944, ENSG00000285238,
ENSG00000288520, ENSG00000288841, EPRS1, FKBP5, FMNL2, FMR1, HCFC2, HNRNPA1, HNRNPF, ID4, INHBB, IPCEF1, KCNQ3, KDM6B, LETMD1, LIMA1, LONRF1, MAL2, MAP6, MAST4, MED14, MRPS14, MYBL1, MYCBP, NBEA,
NCBP3, NOL11, NR6A1, OPA1, PAFAH1B1, PALS1, PCLO, PDE1C, PDS5B, PHIP, PHLPP1, POLR2B, PPM1L, PRDM6, PRPF38B, PRRC2B, PSEN1, PTPN3, PTPRT, RAB1A, RAB5A, RANBP2, RBBP7, RNF152, RYBP,
SELENOK, SETX, SH3GLB1, SKIL, SLC22A5, SLC25A3, SLC25A46, SLITRK3, SMAD4, SMARCA5, SMIM14, SNAI2, SOS1, SPTAN1, SPTSSA, SRP9, STK39, TAFA5, TET2, THBS2, TLK1, TMPO, TPPP, TRIM27, TRIM37,
TRPM7, UBE2G1, USP47, VLDLR, WAC, WDFY3, WDR1, XRN1, YJEFN3, ZNF24, ZNF430, ZNF518B, ZNF736, ZRANB1

Targets supported by HITS-CLIP, PAR-CLIP (29):
ACTB, AFF1, AP1G1, CHD4, CKAP5, CLDN7, COLGALT1, FLII, GPATCH2, HIPK3, HIVEP1, JAG1, KLF6, MARCHF6, MET, NFIC, NR3C1, PCNP, PDCD10, PNISR, PURB, SMCHD1, SRSF10, TSC22D2, UBE3A,
USP34, XPOT, YY1, ZNF644

Targets supported by HITS-CLIP, PAR-CLIP, qCLASH (1):
- TET3 (tet methylcytosine dioxygenase 3)

Targets supported by HITS-CLIP, qCLASH (2):
- PSIP1 (PC4 and SRSF1 interacting protein 1)
- UBXN4 (UBX domain protein 4)

Targets supported by PAR-CLIP (625):
ZDHHC16, NRBP1, WASHC4, LETM1, SS18, SPTBN1, NEURL1B, C6orf136, WDR62, VCP, AGAP1, ZNF384, MFAP3L, CBX6, COX7C, PHF1, ERCC4, RBFOX2, SEMA3F, HUWE1, UBA1, ZBED6, CKAP2L, SELENOT, ARHGEF3,
PCM1, XYLT1, SLC38A7, NFATC3, NBL1, SNX7, EIF1, SRP72, RNF220, TENT4B, SP1, LCOR, ERGIC1, KDELR2, NKIRAS2, DNAJC8, HSP90AA1, SNRNP200, MAP3K9, SYNPO, RALGAPB, POGK, ADIPOR2, EEF2K, MLEC,
PABPC3, FGFRL1, CWC15, DCAF15, KLC2, HARS1, AKAP11, LSM8, LDHB, RO60, ZCCHC3, EIF3H, TRIM23, CALM1, ANKRD11, RBM12, MRPL3, CLTC, COPE, SNRNP48, FAM53C, IRF2BPL, MAVS, CHEK1, ITCH,
SSR1, PCNA, AP2B1, SOX4, ZNF121, MEX3C, PODXL, ZNF136, NPAT, BPTF, BOD1L1, PLEC, PPIL4, EIF5A, SSRP1, NLGN2, EXOC5, PIWIL1, LRP1, XPR1, SERTAD2, STARD4, PRKAA1, HNRNPU, PABPN1,
SLC6A4, CCND2, HIPK2, RPL3, SBNO1, DDX3X, HSD17B10, UQCRFS1, USP5, RACGAP1, RNF25, VMP1, MANEAL, EIF1AX, SPTLC1, SIX4, EIF4E2, MGST1, TEAD4, RFC1, CEP78, FKBP4, KCNMA1, PLK3, TTC33,
TBC1D14, DDX3Y, EXOSC9, CSNK2A1, PIM2, SRSF1, MAX, NDUFA12, CSTF1, CDKN2AIP, CGN, HYOU1, KPNB1, MARCKS, SPATS2, VCPIP1, IRS1, ERAP2, BNIP2, PRMT2IP, LLPH, NOC2L, FAM193B, DDB1, TANC2,
PUM2, CXADR, MRPS7, SERP1, SPCS1, STAU1, ILF3, TAF6, UBE2O, XPO1, PAXIP1, CDK13, RNF135, CPSF1, SON, DDX39B, TUBB, ZNF451, SDC1, GPATCH8, UBA6, GSTK1, PXK, ZBTB7B, PADI2,
HNRNPD, UBR5, NPTX1, ABL1, RBM27, NQO1, GCLC, DIP2B, SMAD5, OGT, CYB561, IMMT, GRPEL2, SNTB2, SWT1, MKLN1, METAP2, PKM, FZD3, KANSL1, C5orf24, BCL9L, RPL5, TNRC6B, SLC25A19,
NXF1, POU2F1, HOXA9, EXTL3, CAVIN2, JUP, CUEDC1, TTI1, ARB2A, CANX, MFN2, EIF5B, GPD2, ZNF460, GOLGA4, KPNA6, PACSIN3, STC2, PTCH1, FIS1, H3C15, MOB3B, NCOA2, CREB1, WDCP,
TJAP1, COPS3, PCTP, ZFAND5, TMEM245, ZNF264, HELZ, PABIR2, GCN1, UBTF, STEAP3, PARP1, PSD3, SNRNP70, CBX3, LRRC58, MKRN1, SC5D, TLE5, EBNA1BP2, NACA2, TSLIG3B, PURA, RIF1, CAMSAP2,
MAP2K4, KBTBD2, YTHDC1, STAG2, TNPO1, STARD3, MEF2A, KMT2D, MAEA, RGP1, SNRPA1, ZBTB33, NACC2, LPL, PPP2R5D, PYURF, SSR3, G3BP1, PAICS, USP8, ORC6, SYNCRIP, GLIPR1, TRIP12, CSDE1,
CHORDC1, ZNRF2, DCTN1, USP54, MID1IP1, SPEN, FN1, BTBD7, RPL37, BIVM-ERCC5, SMC1A, ATXN2, CNOT1, APP, DOCK1, CMTR1, PSAT1, GTF2B, MASTL, RAB5C, CXCL8, FBXO5, PHF12, NSUN3, HSP90AB1,
SLC4A7, SDCBP, SPG11, PRPF8, SLC26A2, NR2C2, TULP4, HSPA4, ZDHHC7, LIPH, IARS1, RAD21, DCBLD2, CMTR2, FHIP2A, PPIB, GABARAP, DHX30, GUK1, PIGS, MGAT3, CYRIB, PUS7L, SEMA7A, OR51F1,
SDC4, C1QL1, ELMOD3, PLSCR3, PRKAR1A, RBCK1, PBRM1, NRAS, COX16, UCK2, ZMIZ1, CREBL2, YWHAB, RBM33, SH3BP4, PRKDC, HPCAL1, CHD1, GBA1, FUS, REEP3, ZBTB5, ADARB1, RBPJ, SETD1B,
SLC38A1, NFKBIA, ZNF721, GPATCH2L, NUP155, PFDN2, METTL16, SNRNP40, FOXK1, SRCAP, DUSP16, SENP3, TYMS, TPP1, MT-CO3, PFKFB4, GNL3, TTC14, MAGOH, MRPL17, GAS2L3, ENO1, SAFB, SMARCD1, PPP2CA,
WIPF2, PTEN, PAFAH1B2, INSR, BAHD1, MRPS23, TNS2, SDF2L1, NUFIP2, DIAPH1, PPIL3, NDUFS8, USP7, PSMD3, UTP11, ARRDC3, SSH1, DNAJB1, ARID1A, ETF1, UBN2, MSH6, PIM1, CD9, CKS1B,
TJP1, ZNF267, CPSF7, TSPAN8, DHX15, UBE2C, CCT6A, MSMO1, PPP1CB, NKTR, DUS3L, SPOPL, EHMT2, ELOVL1, LAPTM4B, TAF15, FBXO34, FOXJ3, MRPL44, LPCAT1, RFX5, SIN3B, TRAF4, CHML, RTN4,
ENTPD6, ARCN1, LZTS2, POGZ, GOLGB1, TP53INP1, ABCF2, FUT8, PPP1R9B, EMC7, DCAF7, ZC3H4, HSPA8, RCC1L, ARHGEF12, ERRFI1, SRRM2, GRINA, COL4A1, DIDO1, MBD3, FOXA1, PHLDA1, DIPK2A, UBE2I,
KHDC4, PIK3CA, MTCL2, MSN, RAC1, ATOSA, CCDC82, HLCS, UBE2V2, LSM5, CDK6, PAK2, RAB35, RPS16, GALNT2, WNK1, RHOU, GPR107, COPS2, ZBTB10, CLSTN1, LAMTOR2, NCAM1, ARID3B, PMEPA1,
APPBP2, AOC3, FAM199X, PJA2, NEBL, BAZ1A, DAPK3, RAB5B, HECTD1, DOT1L, NCKAP1L, WRN, CHERP, HNRNPH2, ZNF462, MGAT4A, CTSB, CFL1, MED12L, C11orf24, MKNK2, FAM120A, FOXK2, LARGE1, DHX9,
ZNF639, AHNAK, DCP2, WDR20, PCBP1, PABPC4, ANGEL2, LGALSL, BCAS4, AP3D1, PEG10, CSRP2, CREBZF, SLC25A36, TSPAN3, TASOR2, RC3H2, PRSS8, MMS22L, TMEM209, CUX1, PPP3CA, TRAK1, CCNL1, CAB39,
DEF8, BSG, INPP4B, PRRC2C, AIMP1, DHX33, HNRNPC, REEP5, ZBED8L, CNOT7, CRELD2, ZMAT2, DYNC1H1, NOVA2, ATG9A, TMEM101, MIER1, THBS1, SLBP, CDS2, NRM, WDR82, ZFHX3, CAPZA1, NF1,
ARHGAP35, FAT1, ADNP, MED13, RHOBTB3, KBTBD6, PHTF2, SLC37A4, ACVR1, HIPK1, MYL2, XRCC6, ZC3H13, MBNL1, UBE2R2, ARHGEF26, CNN2, KRT8, RHPN2, PDZD8, ARID5B, AGO2, UBE3B, EGR1, WASF2,
CAMK2N2, LANCL1, ABHD17C, BCKDHB, TFE3, POLK, LASP1, TNRC6A, CALM2, ZBTB20, MTOR, TOX4, NUDT3, IRS2, RSRP1, MDFIC, HELLS, SETD5, GINS2, AK4, SLC38A2, LAMC2, MGAT5, IP6K1, TTPAL,
MTDH, OLFM1, TWF2, CDC50A, WASHC5, KIF1C, HNRNPAB, LHX3, LOC128125822, TRA2B, IPPK, EPM2AIP1, RING1, CRKL, ZFP36L1, POLR1B, TAPBP, VPS36, INO80D, IARS2, BCLAF1, CEP97, SMURF1, ITPK1, ZNF395

Targets supported by PAR-CLIP, qCLASH (4):
- DSP (desmoplakin)
- NARS1 (asparaginyl-tRNA synthetase 1)
- RPTOR (regulatory associated protein of MTOR complex 1)
- VHL (von Hippel-Lindau tumor suppressor)

Targets supported by qCLASH (25):
- ACACA (acetyl-CoA carboxylase alpha)
- ALCAM (activated leukocyte cell adhesion molecule)
- ARRDC4 (arrestin domain containing 4)
- ATIC (5-aminoimidazole-4-carboxamide ribonucleotide formyltransferase/IMP cyclohydrolase)
- ATP1A1 (ATPase Na+/K+ transporting subunit alpha 1)
- EIF3CL (eukaryotic translation initiation factor 3 subunit C like)
- ENSG00000285635
- ERCC8 (ERCC excision repair 8, CSA ubiquitin ligase complex subunit)
- FADD (Fas associated via death domain)
- FNBP4 (formin binding protein 4)
- HDGFL2 (HDGF like 2)
- HIC1 (HIC ZBTB transcriptional repressor 1)
- HMGB2 (high mobility group box 2)
- ITPRIPL2 (ITPRIP like 2)
- LYPLA1 (lysophospholipase 1)
- MT-CO2 (mitochondrially encoded cytochrome c oxidase II)
- MT-ND4 (mitochondrially encoded NADH dehydrogenase 4)
- NBAS (NBAS subunit of NRZ tethering complex)
- PKD1 (polycystin 1, transient receptor potential channel interacting)
- RSL24D1 (ribosomal L24 domain containing 1)
- TAF4B (TATA-box binding protein associated factor 4b)
- TMEM256-PLSCR3 (TMEM256-PLSCR3 readthrough (NMD candidate))
- UBXN7 (UBX domain protein 7)
- VAPA (VAMP associated protein A)
- YBX1 (Y-box binding protein 1)
